embryonic skeletal joint development (GO:0072498)
Homo sapiens, miEAA, GO Annotations indirect mature

microRNAs (23):
hsa-miR-1202, hsa-miR-200c-3p, hsa-miR-21-5p, hsa-miR-3194-5p, hsa-miR-329-3p, hsa-miR-335-5p, hsa-miR-338-3p, hsa-miR-362-3p, hsa-miR-371a-5p, hsa-miR-3941, hsa-miR-3972, hsa-miR-451a, hsa-miR-4789-5p, hsa-miR-5003-5p, hsa-miR-591, hsa-miR-603, hsa-miR-6502-3p, hsa-miR-6715a-3p, hsa-miR-6715b-3p, hsa-miR-6865-3p, hsa-miR-6872-3p, hsa-miR-8485, hsa-miR-93-5p
